Vomiting (part 2 of 2)
Homo sapiens, Human Phenotype Ontology gene annotations

Forceful ejection of the contents of the stomach through the mouth by means of a series of involuntary spasmic contractions.

Identifier: HP:0002013
Synonyms: Emesis; Throwing up
Parent terms: is a Nausea and vomiting
Child terms with annotated genes: Episodic vomiting (78); Projectile vomiting (4); Bilious emesis (14)

Genes with this phenotype in their diseases, continued:
- MT-TH: MELAS (ORPHA:550, frequent)
- MT-TL1: MELAS (ORPHA:550, frequent)
- MT-TL2: Alternating hemiplegia of childhood (ORPHA:2131, frequent)
- MT-TQ: MELAS (ORPHA:550, frequent)
- MT-TS1: MELAS (ORPHA:550, frequent)
- MT-TS2: MELAS (ORPHA:550, frequent)
- MT-TW: MELAS (ORPHA:550, frequent)
- MTHFD1: combined immunodeficiency and megaloblastic anemia with or without hyperhomocysteinemia (OMIM:617780)
- MTR: methylcobalamin deficiency type cblG (OMIM:250940, 1/1)
- MTRR: Methylcobalamin deficiency type cblE (ORPHA:2169, frequent)
- MTTP: Abetalipoproteinemia (ORPHA:14, occasional)
- MVK: hyperimmunoglobulinemia D with periodic fever (OMIM:260920, 31/60); mevalonic aciduria (OMIM:610377, 2/3)
- NAA10: Ogden syndrome (OMIM:300855, 1/8)
- NAGS (N-acetylglutamate synthase): hyperammonemia due to N-acetylglutamate synthase deficiency (OMIM:237310, 1/3); Hyperammonemia due to N-acetylglutamate synthase deficiency (ORPHA:927, frequent)
- NARS2: DEND syndrome (ORPHA:79134, occasional)
- NAXD (NAD(P)HX dehydratase): NAD(P)HX dehydratase deficiency (ORPHA:555402, frequent); NAD(P)HX dehydratase deficiency (OMIM:618321, 2/6)
- NBAS: infantile liver failure syndrome 2 (OMIM:616483)
- NDUFA1: Isolated complex I deficiency (ORPHA:2609, very frequent)
- NDUFA11: Isolated complex I deficiency (ORPHA:2609, very frequent)
- NDUFA2: mitochondrial complex I deficiency, nuclear type 13 (OMIM:618235, 1/1)
- NDUFA6: Isolated complex I deficiency (ORPHA:2609, very frequent)
- NDUFA9: Isolated complex I deficiency (ORPHA:2609, very frequent)
- NDUFAF1: Isolated complex I deficiency (ORPHA:2609, very frequent)
- NDUFAF2: Isolated complex I deficiency (ORPHA:2609, very frequent)
- NDUFAF3: Isolated complex I deficiency (ORPHA:2609, very frequent)
- NDUFAF4: Isolated complex I deficiency (ORPHA:2609, very frequent)
- NDUFAF5: Isolated complex I deficiency (ORPHA:2609, very frequent)
- NDUFAF8: Isolated complex I deficiency (ORPHA:2609, very frequent)
- NDUFB10: Isolated complex I deficiency (ORPHA:2609, very frequent)
- NDUFB11: Isolated complex I deficiency (ORPHA:2609, very frequent)
- NDUFB3: Isolated complex I deficiency (ORPHA:2609, very frequent)
- NDUFB8: mitochondrial complex I deficiency, nuclear type 32 (OMIM:618252, 1/2)
- NDUFB9: Isolated complex I deficiency (ORPHA:2609, very frequent)
- NDUFS1 (NADH:ubiquinone oxidoreductase core subunit S1): Isolated complex I deficiency (ORPHA:2609, very frequent); mitochondrial complex I deficiency, nuclear type 5 (OMIM:618226)
- NDUFS2: Isolated complex I deficiency (ORPHA:2609, very frequent); mitochondrial complex I deficiency, nuclear type 6 (OMIM:618228, 3/6)
- NDUFS3: Isolated complex I deficiency (ORPHA:2609, very frequent)
- NDUFS4: Isolated complex I deficiency (ORPHA:2609, very frequent); mitochondrial complex I deficiency, nuclear type 1 (OMIM:252010, 1/1)
- NDUFS6: Isolated complex I deficiency (ORPHA:2609, very frequent)
- NDUFS7: Isolated complex I deficiency (ORPHA:2609, very frequent)
- NDUFS8: Isolated complex I deficiency (ORPHA:2609, very frequent)
- NDUFV1: Isolated complex I deficiency (ORPHA:2609, very frequent); mitochondrial complex I deficiency, nuclear type 4 (OMIM:618225, 2/3)
- NDUFV2: Isolated complex I deficiency (ORPHA:2609, very frequent)
- NEUROG3 (neurogenin 3): congenital malabsorptive diarrhea 4 (OMIM:610370, 1/1); Enteric anendocrinosis (ORPHA:83620, very frequent)
- NNT: Familial glucocorticoid deficiency (ORPHA:361, frequent)
- NODAL (nodal growth differentiation factor): Midline interhemispheric variant of holoprosencephaly (ORPHA:93926, frequent); Lobar holoprosencephaly (ORPHA:93924, occasional); Alobar holoprosencephaly (ORPHA:93925, frequent); 1 more
- NR0B1: X-linked adrenal hypoplasia congenita (ORPHA:95702, frequent)
- NR3C2: autosomal dominant pseudohypoaldosteronism type 1 (OMIM:177735)
- NUBPL: Isolated complex I deficiency (ORPHA:2609, very frequent)
- NUP214: encephalopathy, acute, infection-induced, susceptibility to, 9 (OMIM:618426, 1/3)
- OPLAH: 5-oxoprolinase deficiency (OMIM:260005)
- OTC: ornithine carbamoyltransferase deficiency (OMIM:311250, 48/69)
- OXCT1: succinyl-CoA:3-ketoacid CoA transferase deficiency (OMIM:245050); Succinyl-CoA:3-oxoacid CoA transferase deficiency (ORPHA:832, frequent)
- PCCA: propionic acidemia (OMIM:606054)
- PCCB: propionic acidemia (OMIM:606054)
- PCK1: Phosphoenolpyruvate carboxykinase deficiency (ORPHA:2880, occasional)
- PCK2: Phosphoenolpyruvate carboxykinase deficiency (ORPHA:2880, occasional)
- PGM1: PGM1-congenital disorder of glycosylation (OMIM:614921, 1/11)
- PHGDH: 3-phosphoglycerate dehydrogenase deficiency, infantile/juvenile form (ORPHA:79351, frequent)
- PHKA2: Glycogen storage disease due to liver phosphorylase kinase deficiency (ORPHA:264580, very rare)
- PHKB: Glycogen storage disease due to liver and muscle phosphorylase kinase deficiency (ORPHA:79240, very rare)
- PHKG2: Glycogen storage disease due to liver phosphorylase kinase deficiency (ORPHA:264580, very rare)
- PHOX2A: Congenital fibrosis of extraocular muscles (ORPHA:45358, occasional)
- PIGY: hyperphosphatasia with impaired intellectual development syndrome 6 (OMIM:616809, 1/2)
- PKHD1: Caroli disease (ORPHA:53035, occasional)
- PLCH1: Alobar holoprosencephaly (ORPHA:93925, frequent)
- PLEC: Epidermolysis bullosa simplex with pyloric atresia (ORPHA:158684, frequent)
- PMM2: PMM2-congenital disorder of glycosylation (OMIM:212065, 4/20); PMM2-CDG (ORPHA:79318, frequent)
- PNPT1: Spinocerebellar ataxia type 25 (ORPHA:101111, occasional); spinocerebellar ataxia type 25 (OMIM:608703, 1/11)
- POLG: Mitochondrial neurogastrointestinal encephalomyopathy (ORPHA:298, very frequent); mitochondrial DNA depletion syndrome 4a (OMIM:203700); mitochondrial DNA depletion syndrome 1 (OMIM:603041, 24/32)
- PPM1D (protein phosphatase, Mg2+/Mn2+ dependent 1D): intellectual developmental disorder with gastrointestinal difficulties and high pain threshold (OMIM:617450)
- PPOX: variegate porphyria (OMIM:176200)
- PRDX1: methylmalonic aciduria and homocystinuria type cblC (OMIM:277400, 1/3)
- PSAP: Infantile Krabbe disease (ORPHA:206436, occasional)
- PTCH1: Midline interhemispheric variant of holoprosencephaly (ORPHA:93926, frequent); Lobar holoprosencephaly (ORPHA:93924, occasional); Alobar holoprosencephaly (ORPHA:93925, frequent); 1 more
- PYCR2: PYCR2-related microcephaly-progressive leukoencephalopathy (ORPHA:481152, frequent)
- RANBP2: Familial acute necrotizing encephalopathy (ORPHA:88619, frequent)
- RARS1: RARS-related autosomal recessive hypomyelinating leukodystrophy (ORPHA:438114, occasional)
- RECQL4: Rothmund-Thomson syndrome type 2 (ORPHA:221016, occasional)
- RET: Hirschsprung disease, susceptibility to, 1 (OMIM:142623)
- RFC4 (replication factor C subunit 4): Morimoto-Ryu-Malicdan neuromuscular syndrome (OMIM:621010, 1/1)
- RHOBTB2: Alternating hemiplegia of childhood (ORPHA:2131, frequent)
- RNU5B-1: neurodevelopmental disorder with seizures and joint laxity (OMIM:621302, 1/1)
- RPL17 (ribosomal protein L17): Diamond-Blackfan anemia 22 (OMIM:621262, 1/1)
- RRM1 (ribonucleotide reductase catalytic subunit M1): progressive external ophthalmoplegia with mitochondrial dna deletions, autosomal recessive 6 (OMIM:620647, 2/5)
- RRM2B: Mitochondrial neurogastrointestinal encephalomyopathy (ORPHA:298, very frequent); mitochondrial DNA depletion syndrome 8a (OMIM:612075, 1/7)
- RYR1: Exercise-induced malignant hyperthermia (ORPHA:466650, occasional)
- SAA1: AA amyloidosis (ORPHA:85445, frequent)
- SAR1B: Chylomicron retention disease (ORPHA:71, frequent); chylomicron retention disease (OMIM:246700)
- SAT1: Pediatric systemic lupus erythematosus (ORPHA:93552, occasional)
- SCN2A: Alternating hemiplegia of childhood (ORPHA:2131, frequent); episodic ataxia, type 9 (OMIM:618924, 1/1)
- SCNN1A: Generalized pseudohypoaldosteronism type 1 (ORPHA:171876, frequent); pseudohypoaldosteronism, type IB1, autosomal recessive (OMIM:264350)
- SCNN1B: Generalized pseudohypoaldosteronism type 1 (ORPHA:171876, frequent)
- SCNN1G: Generalized pseudohypoaldosteronism type 1 (ORPHA:171876, frequent); PSEUDOHYPOALDOSTERONISM, TYPE IB3, AUTOSOMAL RECESSIVE (OMIM:620126, 1/1)
- SERPING1: Hereditary angioedema type 1 (ORPHA:100050, frequent); hereditary angioedema with C1Inh deficiency (OMIM:106100)
- SHH: Midline interhemispheric variant of holoprosencephaly (ORPHA:93926, frequent); Lobar holoprosencephaly (ORPHA:93924, occasional); Alobar holoprosencephaly (ORPHA:93925, frequent); 1 more
- SI: Congenital sucrase-isomaltase deficiency (ORPHA:35122, frequent)
- SIX3: Midline interhemispheric variant of holoprosencephaly (ORPHA:93926, frequent); Lobar holoprosencephaly (ORPHA:93924, occasional); Alobar holoprosencephaly (ORPHA:93925, frequent); 1 more
- SLC12A1: Bartter disease type 1 (OMIM:601678)
- SLC12A3: Gitelman syndrome (OMIM:263800)
- SLC19A3: biotin-responsive basal ganglia disease (OMIM:607483, 5/10)
- SLC1A3: episodic ataxia type 6 (OMIM:612656); Alternating hemiplegia of childhood (ORPHA:2131, frequent)
- SLC22A12: Hereditary renal hypouricemia (ORPHA:94088, occasional)
- SLC22A5: Systemic primary carnitine deficiency (ORPHA:158, very frequent); systemic primary carnitine deficiency disease (OMIM:212140)
- SLC25A13: Citrullinemia type II (ORPHA:247585, occasional)
- SLC2A1: Alternating hemiplegia of childhood (ORPHA:2131, frequent)
- SLC2A9: Hereditary renal hypouricemia (ORPHA:94088, occasional)
- SLC37A4: congenital disorder of glycosylation, type IIw (OMIM:619525, 1/1)
- SLC5A1: Glucose-galactose malabsorption (ORPHA:35710, occasional)
- SLC6A8 (solute carrier family 6 member 8): creatine transporter deficiency (OMIM:300352)
- SLC7A7: Lysinuric protein intolerance (ORPHA:470, frequent); lysinuric protein intolerance (OMIM:222700)
- SMC1A: Semilobar holoprosencephaly (ORPHA:220386, frequent)
- SMPD1: Niemann-Pick disease type A (OMIM:257200)
- SPINK1: Tropical pancreatitis (ORPHA:103918, occasional)
- SPOUT1: neurodevelopmental disorder with poor growth, seizures, and brain abnormalities (OMIM:621154, 1/20)
- SPP1: Pediatric systemic lupus erythematosus (ORPHA:93552, occasional)
- SPTBN1: developmental delay, impaired speech, and behavioral abnormalities (OMIM:619475, 2/29)
- SSR4: SSR4-CDG (ORPHA:370927, very frequent)
- ST3GAL5: GM3 synthase deficiency (OMIM:609056, 8/8)
- STAG2: Alobar holoprosencephaly (ORPHA:93925, frequent); Semilobar holoprosencephaly (ORPHA:220386, frequent)
- STAR: Familial glucocorticoid deficiency (ORPHA:361, frequent)
- STAT4 (signal transducer and activator of transcription 4): Pediatric systemic lupus erythematosus (ORPHA:93552, occasional)
- STIL: Midline interhemispheric variant of holoprosencephaly (ORPHA:93926, frequent); Lobar holoprosencephaly (ORPHA:93924, occasional); Alobar holoprosencephaly (ORPHA:93925, frequent); 1 more
- STK11: Peutz-Jeghers syndrome (ORPHA:2869, occasional)
- STX3: diarrhea 12, with microvillus atrophy (OMIM:619445, 1/1)
- SUCLG1: Fatal infantile lactic acidosis with methylmalonic aciduria (ORPHA:17, occasional)
- SUGCT: glutaric acidemia type 3 (OMIM:231690)
- SYK: immunodeficiency 82 with systemic inflammation (OMIM:619381, 1/6)
- SYT1: Infantile hypotonia-oculomotor anomalies-hyperkinetic movements-developmental delay syndrome (ORPHA:522077, frequent)
- TCN2: transcobalamin II deficiency (OMIM:275350, 2/3)
- TEFM: combined oxidative phosphorylation deficiency 58 (OMIM:620451, 1/1)
- TGIF1: Midline interhemispheric variant of holoprosencephaly (ORPHA:93926, frequent); Lobar holoprosencephaly (ORPHA:93924, occasional); Alobar holoprosencephaly (ORPHA:93925, frequent); 1 more
- TIMMDC1: Isolated complex I deficiency (ORPHA:2609, very frequent)
- TMEM126B: Isolated complex I deficiency (ORPHA:2609, very frequent); mitochondrial complex I deficiency, nuclear type 29 (OMIM:618250, 1/3)
- TNF: migraine (OMIM:157300)
- TNFRSF1A (TNF receptor superfamily member 1A): Tumor necrosis factor receptor 1 associated periodic syndrome (ORPHA:32960, frequent); TNF receptor 1-associated periodic fever syndrome (OMIM:142680, 28/158)
- TOM1: immunodeficiency 85 and autoimmunity (OMIM:619510, 2/2)
- TP53: choroid plexus papilloma (OMIM:260500)
- TRAPPC11: Triple A syndrome (ORPHA:869, frequent)
- TREH: Trehalase deficiency (ORPHA:103909, occasional)
- TRMU: acute infantile liver failure due to synthesis defect of mtDNA-encoded proteins (OMIM:613070, 13/13)
- TUBA1A: Congenital fibrosis of extraocular muscles (ORPHA:45358, occasional)
- TUBB2B: Congenital fibrosis of extraocular muscles (ORPHA:45358, occasional)
- TUBB3: Congenital fibrosis of extraocular muscles (ORPHA:45358, occasional)
- TWNK (twinkle mtDNA helicase): mitochondrial DNA depletion syndrome 7 (hepatocerebral type) (OMIM:271245, 2/2)
- TXNRD2 (thioredoxin reductase 2): Familial glucocorticoid deficiency (ORPHA:361, frequent)
- TYMP: Mitochondrial neurogastrointestinal encephalomyopathy (ORPHA:298, very frequent); mitochondrial DNA depletion syndrome 1 (OMIM:603041, 24/32)
- UFC1: neurodevelopmental disorder with spasticity and poor growth (OMIM:618076, 1/8)
- UQCC2: mitochondrial complex III deficiency nuclear type 7 (OMIM:615824, 1/1)
- UQCRH (ubiquinol-cytochrome c reductase hinge protein): mitochondrial complex III deficiency, nuclear type 11 (OMIM:620137, 2/2)
- YARS1: neurologic, endocrine, and pancreatic disease, multisystem, infantile-onset 2 (OMIM:619418, 2/2)
- ZEB2: Mowat-Wilson syndrome (OMIM:235730)
- ZFTA: Ependymoma (ORPHA:251636, occasional)
- ZFX: intellectual developmental disorder, X-linked, syndromic 37 (OMIM:301118, 2/18)
- ZIC2: Midline interhemispheric variant of holoprosencephaly (ORPHA:93926, frequent); Lobar holoprosencephaly (ORPHA:93924, occasional); Alobar holoprosencephaly (ORPHA:93925, frequent); 1 more

Genes in whose patients this phenotype was looked for and not seen (1):
- SEL1L : progressive ataxia absent speech neurodevelopmental disorder with poor growth and dysmorphic facies (OMIM:621067, 0/2)

Further genes annotated to more specific terms (59):
- SLC25A15 (solute carrier family 25 member 15)
- ANO1 (anoctamin 1)
- SLC5A6 (solute carrier family 5 member 6)
- PTPMT1 (protein tyrosine phosphatase mitochondrial 1)
- COQ2 (coenzyme Q2, polyprenyltransferase)
- ECE1 (endothelin converting enzyme 1)
- NOTCH2NLC (notch 2 N-terminal like C)
- ERBB2 (erb-b2 receptor tyrosine kinase 2)
- CDK8 (cyclin dependent kinase 8)
- UQCRC2 (ubiquinol-cytochrome c reductase core protein 2)
- MT-TC (mitochondrially encoded tRNA cysteine)
- GAMT (guanidinoacetate N-methyltransferase)
- ATP7A (ATPase copper transporting alpha)
- CCM2 (CCM2 scaffold protein)
- TTR (transthyretin)
- LBX1 (ladybird homeobox 1)
- FAH (fumarylacetoacetate hydrolase)
- HMGCL (3-hydroxy-3-methylglutaryl-CoA lyase)
- MT-TK (mitochondrially encoded tRNA lysine)
- SHANK3 (SH3 and multiple ankyrin repeat domains 3)
- MT-TV (mitochondrially encoded tRNA valine)
- SEL1L (SEL1L adaptor subunit of SYVN1 ubiquitin ligase)
- HS3ST6 (heparan sulfate-glucosamine 3-sulfotransferase 6)
- AIMP1 (aminoacyl tRNA synthetase complex interacting multifunctional protein 1)
- CDC42BPB (CDC42 binding protein kinase beta)
- UNC45A (unc-45 myosin chaperone A)
- PDCD10 (programmed cell death 10)
- MAN2B2 (mannosidase alpha class 2B member 2)
- EDNRB (endothelin receptor type B)
- HNRNPK (heterogeneous nuclear ribonucleoprotein K)
- RNH1 (ribonuclease/angiogenin inhibitor 1)
- KRIT1 (KRIT1 ankyrin repeat containing)
- TIMM22 (translocase of inner mitochondrial membrane 22)
- NFIX (nuclear factor I X)
- SREBF1 (sterol regulatory element binding transcription factor 1)
- CA5A (carbonic anhydrase 5A)
- FGF13 (fibroblast growth factor 13)
- CDK13 (cyclin dependent kinase 13)
- SMO (smoothened, frizzled class receptor)
- PIK3CA (phosphatidylinositol-4,5-bisphosphate 3-kinase catalytic subunit alpha)
- SEMA3C (semaphorin 3C)
- NEXMIF (neurite extension and migration factor)
- APTX (aprataxin)
- UNC13A (unc-13 homolog A)
- MARK2 (microtubule affinity regulating kinase 2)
- ABCD1 (ATP binding cassette subfamily D member 1)
- POGZ (pogo transposable element derived with ZNF domain)
- MT-ATP6 (mitochondrially encoded ATP synthase 6)
- NDC1 (NDC1 transmembrane nucleoporin)
- NRTN (neurturin)
- NSD1 (nuclear receptor binding SET domain protein 1)
- GDNF (glial cell derived neurotrophic factor)
- SUOX (sulfite oxidase)
- SEMA3D (semaphorin 3D)
- EDN3 (endothelin 3)
- NLRC4 (NLR family CARD domain containing 4)
- SEC61A1 (SEC61 translocon subunit alpha 1)
- TOP2B (DNA topoisomerase II beta)
- D2HGDH (D-2-hydroxyglutarate dehydrogenase)
